tRNA-dihydrouridine47 synthase activity
Dictyostelium discoideum, Gene Ontology annotations

Catalysis of the reaction: a 5,6-dihydrouracil47 in tRNA + NAD(P) = H+ + a uracil47 in tRNA + NAD(P)H.

Identifier: GO:0102265
Parent terms: is a tRNA dihydrouridine synthase activity
Aspect: molecular function
Evidence codes: IEA electronic annotation

Genes annotated directly (1):
- dus3l (CCCH-type zinc finger-containing protein): enables, IEA
